# dUTP diphosphatase activity

Organism: Candida albicans SC5314
Source: Gene Ontology annotations
Aspect: molecular function
Evidence codes: IBA biological aspect of ancestor; IDA direct assay

Catalysis of the reaction: dUTP + H2O = dUMP + H+ + diphosphate.

Genes annotated directly (1):
- DUT1 (bifunctional dITP/dUTP diphosphatase): enables, IDA PMID:7874734; IBA

Identifier: GO:0004170
Synonyms: dUTP pyrophosphatase activity
Parent terms: is a nucleoside triphosphate diphosphatase activity
